# strabismus

Organism: Homo sapiens
Source: Harmonizome dataset HPO Gene-Disease Associations
Set type: phenotype
Association: gene-phenotype associations by mapping disease genes to disease phenotypes
Measurement: association by data aggregation

Genes (434):
PIEZO2, CEP41, SMARCA4, MYH3, IFT27, TBX2, LZTFL1, MC1R, RBPJ, TTI2, DLG3, SHANK3, NDN, MYO5A, BBS12, RPGRIP1L, BAZ1B, RAI1, PAX6, ALG11, ZC4H2, CREBBP, RET, OCA2, COL18A1,
CASK, RAD21, OFD1, PAX3, PRKAR1A, ATM, FANCG, DPAGT1, ADGRG1, GTF2IRD1, B3GALNT2, EOGT, JAG1, SETBP1, BBS9, COL2A1, PHOX2B, TGFBR1, HSD17B4, POMT2, UBE3A, BRCA2, SUCLA2, ARL6, GJB6,
CYP1B1, TGFBI, KANSL1, NALCN, HSPG2, SIL1, ARX, FANCA, GLRB, TWIST2, RAPSN, ALX4, UFD1, ATP6V0A2, ABCB7, MFN2, FLII, TUBB3, DPM1, TUBGCP6, LETM1, CHRNB1, SALL1, ARID1A, SMARCB1,
LBR, SLC6A19, PEX13, TMEM216, MAP2K2, MCOLN1, PEX19, TFAP2A, TCTN3, FANCF, NDUFS3, ELOVL4, FA2H, SUFU, NSDHL, POLR1D, NDUFS2, FKTN, RIT1, ACOX1, NSD1, SOST, CHD7, FANCD2, IKBKG,
FGD1, KRAS, SIM1, MITF, NR2F1, MUSK, FANCI, CEP290, PTCH1, PEX16, UBR1, PEX26, LYST, PALB2, NSUN2, SHOC2, SOBP, ARVCF, KRT74, NUBPL, L2HGDH, LIPH, SLC45A2, AP4M1, PRDM16,
TMEM237, ABCC8, CA8, COLEC11, BBS2, PROKR2, ALG3, PAX2, MBD5, NDUFAF5, TMEM98, LRIT3, DDHD2, HOXA13, ERCC6, MECP2, HHAT, PITX2, LIG4, DHCR7, ATP2B3, TBX1, KRT71, NDUFAF2, MAP2K1,
ACADSB, PHOX2A, CSPP1, FBN1, EPHX1, WNT5A, OPA1, OTX2, NIPBL, ALDH18A1, EVC, AKT1, FKRP, CHN1, GRM1, TTC8, CHRNA7, AHDC1, ACO2, VPS13B, LARGE1, ADAT3, VLDLR, ATP10A, GMPPB,
LPAR6, CAMTA1, INPP5E, SKI, WDR81, NDP, DDOST, HRAS, AMMECR1, EMX2, DPP6, BRAF, ERLIN2, FOXL2, MEF2C, MTRFR, TRIM32, SETX, YARS2, HESX1, SLC17A5, PRSS12, SLC25A4, RBM8A, COL11A2,
OCRL, EFNB1, PEX12, ASCL1, SMC3, WDPCP, TCF4, CYFIP1, SLC38A8, NDUFV1, GK, NDUFA1, COG8, ERMARD, ATRX, PORCN, FGFR2, FOXRED1, SMC1A, PEX11B, AHI1, PEX14, NDUFAF4, TFAP2B, BBS1,
ALDH7A1, BRIP1, RAF1, FLNA, HMGB3, BBS7, DHCR24, CYB5R3, ABHD5, CDKL5, SATB2, ERCC4, KDM5C, MPST, FGF14, NDUFV2, TGFBR2, NAGA, WFS1, NBAS, MFRP, NRXN1, NOG, TRAPPC11, PEX3,
ATOH7, NFIX, CHAT, FANCL, SOX3, ATR, NDUFS1, TRIM37, HERC2, AP1S2, ERF, SIX3, GABRD, PIGL, BEST1, GJA1, FGFR1, SLC6A8, SOX11, KCNE5, CD96, ARID1B, NOTCH1, AGK, SNIP1,
NEXMIF, GMPPA, PLA2G6, TCTN2, KAT6B, ARHGAP31, PIGT, KCNAB2, NSD2, GPR143, ACSL4, ZBTB16, POMT1, BCOR, NDUFB3, CTDP1, RMRP, NDUFAF1, CDH3, PQBP1, KIF21A, RAD51C, LIMK1, SMARCE1, SLC2A10,
SLC9A6, PDE6D, CLP1, HSPD1, SHH, KMT2A, PEX6, TBL2, PEX2, SOX2, FGFR3, ASXL1, CC2D2A, CLDN16, NDUFS4, NDUFS6, PTCH2, B3GAT3, CHST14, TBX4, MID2, ZNF592, FGF3, SEMA3E, TMEM138,
A2ML1, DCN, MED12, CEP83, TMEM231, SH2B1, ZDHHC9, NPHP1, HDAC8, KCNJ13, NDUFA11, COL4A1, PTEN, GDF5, TMEM67, ARL13B, KMT2D, TYR, TMEM126A, PEX1, UBE3B, TYRP1, UBA1, CHRNE, GPR179,
DPM2, TCTN1, BBS5, POLR1C, ELN, ATP8A2, SNRPN, CRYAA, RFC2, DHODH, ZNF423, PMM2, FANCC, MKKS, MKS1, EZH2, NDUFB9, DKC1, LAMB2, DOCK6, GTF2I, HIRA, GBA1, COMT, TMCO1,
RECQL4, TCF12, SOS1, BBS4, LAMA1, NHS, BCAP31, HOXB1, BBS10, ORC1, POMGNT1, KDM6A, NDUFAF3, GP1BB, CHMP1A, L1CAM, CRB1, ADSL, SLC12A6, TREX1, MTFMT, LRPPRC, NRAS, TWIST1, ZEB2,
ROR2, SALL4, PEX10, TCOF1, FANCE, COL11A1, AP3B1, CHRNG, PRPS1, EVC2, SEC23A, OPHN1, DMPK, ALG6, FMR1, CLIP2, YAP1, KCNV2, NELFA, PTPN11, MAGEL2, ERCC8, FANCM, LEMD3, FANCB,
RPS19, KIF7, SRCAP, ANKRD11, SMAD4, B9D1, SLX4, PEX5, CPLANE1

Link: http://compbio.charite.de/hpoweb/showterm?id=HP:0000486
